# congenital bile acid synthesis defect 3

Organism: Rattus norvegicus
Source: Alliance of Genome Resources disease annotations
Evidence codes: IEA electronic annotation

A congenital bile acid synthesis defect characterized by intrahepatic cholestasis, malabsorption of fat and fat-soluble vitamins, and increased serum bilirubin that has material basis in homozygous mutation in the CYP7B1 gene on chromosome 8q12.

Associated genes (1):
- Cyp7b1 (cytochrome P450 family 7 subfamily B member 1): implicated via orthology, IEA based on CYP7B1 (Hsa)

Identifier: DOID:0111070
Synonyms: CBAS3; Congenital Bile Acid Synthesis Defect Type 3 (CBAS3); oxysterol 7-alpha-hydroxylase deficiency
Parent terms: is a congenital bile acid synthesis defect
